Organism: Homo sapiens
Source: miEAA, MNDR precursor

microRNAs (414):
hsa-mir-659, hsa-mir-33a, hsa-mir-574, hsa-mir-647, hsa-mir-146a, hsa-mir-518b, hsa-mir-1273c, hsa-mir-4257, hsa-mir-197, hsa-mir-30b, hsa-mir-152, hsa-mir-302a, hsa-mir-662, hsa-mir-34b, hsa-mir-744, hsa-mir-126, hsa-mir-605, hsa-mir-648, hsa-mir-570, hsa-mir-345, hsa-mir-92b, hsa-mir-501, hsa-mir-20b, hsa-mir-938, hsa-mir-323b,
hsa-mir-1249, hsa-mir-381, hsa-mir-767, hsa-mir-548b, hsa-mir-1202, hsa-mir-147b, hsa-mir-646, hsa-mir-524, hsa-mir-520f, hsa-mir-19a, hsa-mir-18b, hsa-mir-151b, hsa-mir-217, hsa-mir-1183, hsa-mir-1827, hsa-mir-1293, hsa-mir-499a, hsa-mir-301a, hsa-mir-885, hsa-mir-495, hsa-mir-1909, hsa-mir-325, hsa-mir-502, hsa-mir-1258, hsa-mir-642a,
hsa-mir-503, hsa-mir-21, hsa-mir-422a, hsa-mir-711, hsa-mir-26b, hsa-mir-378h, hsa-mir-490, hsa-mir-409, hsa-mir-181c, hsa-mir-302e, hsa-mir-575, hsa-mir-296, hsa-mir-204, hsa-mir-1322, hsa-mir-429, hsa-mir-520h, hsa-mir-769, hsa-mir-551a, hsa-mir-519e, hsa-mir-505, hsa-mir-298, hsa-mir-493, hsa-mir-611, hsa-mir-523, hsa-mir-136,
hsa-mir-302d, hsa-mir-1181, hsa-mir-632, hsa-mir-718, hsa-mir-628, hsa-mir-2110, hsa-mir-1247, hsa-mir-320e, hsa-mir-615, hsa-mir-622, hsa-mir-150, hsa-mir-216b, hsa-mir-340, hsa-mir-1301, hsa-mir-517a, hsa-mir-1234, hsa-mir-3163, hsa-mir-28, hsa-mir-1297, hsa-mir-519b, hsa-mir-1236, hsa-mir-513b, hsa-mir-27a, hsa-mir-370, hsa-mir-520e,
hsa-mir-489, hsa-mir-335, hsa-mir-100, hsa-mir-98, hsa-mir-525, hsa-mir-552, hsa-mir-582, hsa-mir-20a, hsa-mir-300, hsa-mir-944, hsa-mir-339, hsa-mir-483, hsa-mir-641, hsa-mir-25, hsa-mir-518f, hsa-mir-297, hsa-mir-331, hsa-mir-497, hsa-mir-625, hsa-mir-1275, hsa-mir-675, hsa-mir-1290, hsa-mir-198, hsa-mir-660, hsa-mir-10a,
hsa-mir-603, hsa-mir-188, hsa-mir-32, hsa-mir-34c, hsa-mir-635, hsa-mir-522, hsa-mir-591, hsa-mir-572, hsa-mir-506, hsa-mir-1271, hsa-mir-532, hsa-mir-527, hsa-mir-661, hsa-mir-654, hsa-mir-223, hsa-mir-190b, hsa-mir-766, hsa-mir-518e, hsa-mir-544a, hsa-mir-190a, hsa-mir-323a, hsa-mir-299, hsa-mir-130b, hsa-mir-619, hsa-mir-186,
hsa-mir-1207, hsa-mir-598, hsa-mir-191, hsa-mir-384, hsa-mir-145, hsa-mir-144, hsa-mir-601, hsa-mir-182, hsa-mir-410, hsa-mir-548c, hsa-mir-376b, hsa-mir-2355, hsa-mir-577, hsa-mir-106b, hsa-mir-361, hsa-mir-454, hsa-mir-185, hsa-mir-589, hsa-mir-183, hsa-mir-1471, hsa-mir-93, hsa-mir-621, hsa-mir-324, hsa-mir-520a, hsa-mir-99b,
hsa-mir-30d, hsa-mir-337, hsa-mir-545, hsa-mir-1229, hsa-let-7e, hsa-mir-376c, hsa-mir-595, hsa-mir-510, hsa-mir-214, hsa-mir-492, hsa-mir-2861, hsa-mir-216a, hsa-mir-199b, hsa-mir-3151, hsa-mir-148b, hsa-mir-1260a, hsa-mir-3186, hsa-mir-935, hsa-mir-504, hsa-mir-593, hsa-mir-1266, hsa-mir-1296, hsa-mir-141, hsa-let-7b, hsa-mir-29c,
hsa-mir-1915, hsa-mir-133b, hsa-mir-449b, hsa-mir-650, hsa-mir-378c, hsa-mir-193b, hsa-mir-363, hsa-mir-485, hsa-let-7i, hsa-mir-758, hsa-mir-433, hsa-mir-31, hsa-mir-600, hsa-mir-517c, hsa-mir-1245b, hsa-mir-636, hsa-mir-302b, hsa-mir-382, hsa-mir-602, hsa-mir-365a, hsa-mir-143, hsa-mir-374a, hsa-mir-663b, hsa-mir-668, hsa-mir-378b,
hsa-mir-425, hsa-mir-210, hsa-mir-181d, hsa-mir-1305, hsa-mir-377, hsa-mir-452, hsa-mir-192, hsa-mir-320a, hsa-mir-652, hsa-mir-942, hsa-mir-1469, hsa-mir-488, hsa-mir-208a, hsa-mir-378f, hsa-mir-500b, hsa-mir-23a, hsa-mir-224, hsa-mir-557, hsa-mir-655, hsa-mir-487a, hsa-mir-378i, hsa-mir-3940, hsa-mir-107, hsa-mir-518c, hsa-mir-134,
hsa-mir-184, hsa-mir-630, hsa-mir-373, hsa-mir-3196, hsa-mir-147a, hsa-mir-640, hsa-mir-154, hsa-mir-449c, hsa-mir-367, hsa-mir-10b, hsa-mir-33b, hsa-mir-132, hsa-mir-122, hsa-mir-596, hsa-mir-379, hsa-mir-421, hsa-mir-424, hsa-let-7g, hsa-mir-450b, hsa-mir-610, hsa-mir-208b, hsa-mir-519c, hsa-mir-34a, hsa-mir-922, hsa-mir-378g,
hsa-mir-423, hsa-mir-1286, hsa-mir-22, hsa-mir-564, hsa-mir-612, hsa-mir-135b, hsa-let-7d, hsa-mir-27b, hsa-mir-200b, hsa-mir-15a, hsa-mir-507, hsa-mir-1179, hsa-mir-561, hsa-mir-638, hsa-mir-629, hsa-mir-202, hsa-mir-671, hsa-mir-130a, hsa-mir-760, hsa-mir-17, hsa-mir-127, hsa-mir-200a, hsa-mir-617, hsa-mir-544b, hsa-mir-369,
hsa-mir-330, hsa-mir-494, hsa-mir-663a, hsa-mir-449a, hsa-mir-526b, hsa-mir-342, hsa-mir-211, hsa-mir-302f, hsa-mir-1256, hsa-mir-1224, hsa-mir-657, hsa-mir-933, hsa-mir-378e, hsa-mir-592, hsa-mir-95, hsa-mir-411, hsa-mir-627, hsa-mir-3148, hsa-mir-511, hsa-mir-212, hsa-mir-616, hsa-mir-624, hsa-mir-221, hsa-mir-455, hsa-mir-637,
hsa-mir-196b, hsa-mir-431, hsa-mir-187, hsa-mir-195, hsa-mir-18a, hsa-mir-338, hsa-mir-301b, hsa-mir-642b, hsa-mir-569, hsa-mir-362, hsa-mir-302c, hsa-mir-372, hsa-mir-508, hsa-mir-106a, hsa-mir-584, hsa-mir-1245a, hsa-mir-371a, hsa-mir-200c, hsa-mir-146b, hsa-mir-4306, hsa-let-7c, hsa-mir-608, hsa-mir-451b, hsa-mir-491, hsa-mir-513c,
hsa-mir-520b, hsa-mir-614, hsa-mir-215, hsa-mir-29a, hsa-mir-484, hsa-mir-142, hsa-mir-571, hsa-mir-149, hsa-mir-148a, hsa-mir-1299, hsa-mir-567, hsa-mir-1287, hsa-mir-30a, hsa-mir-1228, hsa-mir-222, hsa-mir-125a, hsa-mir-520d, hsa-mir-99a, hsa-mir-487b, hsa-mir-15b, hsa-mir-765, hsa-mir-1180, hsa-mir-520g, hsa-mir-451a, hsa-mir-1323,
hsa-mir-23b, hsa-mir-873, hsa-mir-542, hsa-mir-193a, hsa-mir-599, hsa-mir-448, hsa-mir-374b, hsa-mir-155, hsa-mir-539, hsa-mir-708, hsa-mir-519d, hsa-mir-1231, hsa-mir-205, hsa-mir-328, hsa-mir-874, hsa-mir-383, hsa-mir-139, hsa-mir-590, hsa-mir-375, hsa-mir-96, hsa-mir-29b-1, hsa-mir-365b, hsa-mir-500a, hsa-mir-1227, hsa-mir-583,
hsa-mir-378a, hsa-mir-432, hsa-mir-151a, hsa-mir-658, hsa-mir-1246, hsa-mir-498, hsa-mir-30e, hsa-mir-140, hsa-mir-346, hsa-mir-326, hsa-mir-520c, hsa-mir-499b, hsa-mir-1303, hsa-mir-633

microRNA set: Child development disorders pervasive
